# chr4p14

Organism: Homo sapiens
Source: MSigDB 2026.2.Hs, positional gene sets

Ensembl 116 genes in cytogenetic band chr4p14

Members (71):
LIAS, PTTG2, RBM47, UGDH-AS1, DTHD1, ENSG00000293349, RPL21P45, KRT18P25, MIR1255B1, RHOH, MRPS33P2, N4BP2, ARAP2, PGCKA1, ARL4AP2, KLF3, RNA5SP158, RFC1, SMIM14-DT, NWD2, RNU6-1195P, RBM47-AS1, MIR4801, WDR19, TLR6,
PDS5A, KLB, RNA5SP160, MIR574, TLR10, MIR5591, RNA5SP159, NSUN7, LINC02505, PSME2P4, TMEM156, WDR5CP, TLR1, LINC01259, ENSG00000287659, LINC02278, RNU6-887P, RNU6-32P, KLF3-AS1, PGM2, UBE2K, RNU6-836P, RN7SL558P, TBC1D1, RNU6-1112P,
LINC02616, MIR4802, CHRNA9, LINC01258, ENSG00000251642, KLHL5, FAM114A1, RNU7-11P, PGCKA1-AS1, SMIM14, RPL9, LINC02265, TBC1D1-AS1, LINC02513, UGDH, RELL1, ELOCP33, ZBTB12BP, RNU7-74P, PABPC1P1, ARAP2-AS1

Exact source: Ensembl 116 human gene annotation on the GRCh38.p14 reference chromosomes only.
